GO term: Sertoli cell fate commitment
Species: Mus musculus
Database: Gene Ontology annotations
Description: The process in which the cellular identity of Sertoli cells is acquired and determined.
Identifier: GO:0060010
Parent terms: is a developmental process involved in reproduction; is a epithelial cell fate commitment; part of Sertoli cell differentiation
Aspect: biological process
Evidence codes: IMP mutant phenotype

Genes annotated directly (1):
- Rara (retinoic acid receptor, alpha): involved in, IMP PMID:17905941
